t55-gastrocnemius_male_1w
Rattus norvegicus (genes given as human orthologs), Harmonizome dataset MoTrPAC Rat Endurance Exercise Training

rat tissue sample identified by [tissue]_[sex]_[age in weeks] (Molecular Transducers of Physical Activity Consortium)

Set type: tissue sample
Association: gene-tissue sample association by differential expression of gene across tissue samples
Measurement: gene expression by RNA-seq

High expression (56):
APOLD1, NEFM, CCDC82, TMEM255A, TBC1D20, CBX2, FOXO1, RASL10B, MCM9, GALC, SNX22, S100G, DBNL, KCNJ14, ABI3, JADE3, CSRNP1, FGFR3, PDXK, SELENOO, NUDT1, HECW2, CARD9, APEX2, GPR173,
CYREN, TESC, MINDY3, RNF144B, ACTMAP, KIF20A, CDKN2AIP, ARRDC2, GLB1, KLF11, ARHGAP26, TMEM35B, GLCE, PHACTR1, CRAMP1, RAD51C, DYNC2LI1, DCAF15, TBX3, KANSL3, MID1IP1, DONSON, WDR31, MTERF1, DENND3,
PPP1R12C, COX4I2, PDCD6, TCF19, AKAP10, INHBB

Low expression (94):
IGSF11, SLC16A13, SLIT2, DTX1, GINS3, CELSR1, WASF1, WDR5B, DHCR7, SEC22A, MRTFA, ANKRD55, MAOB, TMEM18, PAPPA2, ERI1, GAL3ST4, VAT1L, UGT8, NT5DC1, SLC7A5, TTC8, KCNE5, GMPR2, TYMS,
EBPL, POLR3H, IFT122, SLC35A5, KCTD14, PMFBP1, TMEM158, ZFPM2, SHMT1, MGST1, LRRIQ3, MMRN1, SFI1, NOD2, FANCC, LHX2, CXXC5, HINFP, ZSWIM5, TMEM179, SSTR3, SOSTDC1, DCLK1, HPRT1, TMEM87A,
HACD3, LAPTM4A, TMEM67, GET1, EEF1AKMT1, SPPL3, PAPSS1, PHAX, NOX1, VPS33B, BIN3, ZBTB22, VSNL1, MYO1C, B4GALT7, ZBTB7C, LCMT2, TRABD2B, UBAP1L, ZDHHC9, MAGEC2, RELN, CAMLG, NR2F2, SNX6,
GALK2, IFT70B, DPEP1, ALG5, SCUBE1, NGF, CCDC102A, CCN5, ANKRD33B, BSCL2, SNCA, TRIM37, PHF21A, ADGRG3, EPHB6, POLH, NUDT16, MBL2, SNAPC5
